GO term: NADH dehydrogenase activity
Species: Candida tropicalis MYA-3404
Database: Gene Ontology annotations
Description: Catalysis of the reaction: NADH + H+ + acceptor = NAD+ + reduced acceptor.
Identifier: GO:0003954
Parent terms: is a oxidoreductase activity, acting on NAD(P)H
Child terms with annotated genes: NADH dehydrogenase (ubiquinone) activity (6)
Aspect: molecular function
Evidence codes: IEA electronic annotation

Genes annotated directly (1):
- CTRG_01700 (uncharacterized protein): enables, IEA

Further genes annotated to more specific terms (5):
- ALI1 (Ali1p)
- CTRG_02400 (uncharacterized protein)
- CTRG_05431 (uncharacterized protein)
- CTRG_05824 (uncharacterized protein)
- FESUR1 (Fesur1p)
